protein import
Sus scrofa, Gene Ontology annotations

The targeting and directed movement of proteins into a cell or organelle. Not all import involves an initial targeting event.

Identifier: GO:0017038
Synonyms: protein uptake
Parent terms: is a protein transport
Aspect: biological process
Evidence codes: IEA electronic annotation

Genes annotated directly: involved in, IEA (5):
- APOE (apolipoprotein E)
- CHRD (chordin)
- CLU (clusterin)
- PRF1 (perforin 1)
- SNX33 (sorting nexin 33)
